intracellular sequestering of iron ion (GO:0006880)
Homo sapiens, miEAA, GO Annotations indirect mature

microRNAs (39):
hsa-miR-5579-5p, hsa-miR-4790-3p, hsa-miR-3606-3p, hsa-miR-651-3p, hsa-miR-1185-2-3p, hsa-miR-133a-3p, hsa-miR-4496, hsa-miR-4511, hsa-miR-548ba, hsa-miR-16-5p, hsa-miR-551b-5p, hsa-miR-766-3p, hsa-miR-3133, hsa-miR-17-5p, hsa-miR-6864-5p, hsa-miR-346, hsa-miR-3171, hsa-miR-5580-3p, hsa-miR-21-5p, hsa-miR-1252-5p, hsa-miR-6126, hsa-miR-4789-5p, hsa-miR-1-3p, hsa-miR-548ai, hsa-miR-548m,
hsa-miR-98-3p, hsa-miR-548ag, hsa-miR-1185-1-3p, hsa-let-7b-3p, hsa-let-7f-1-3p, hsa-miR-513a-3p, hsa-let-7f-2-3p, hsa-miR-570-5p, hsa-miR-513c-3p, hsa-let-7a-3p, hsa-miR-26b-5p, hsa-miR-6771-3p, hsa-miR-375-3p, hsa-miR-941
